# sensory perception of touch

Organism: Homo sapiens
Source: Harmonizome dataset GO Biological Process Annotations 2015
Set type: biological process

The series of events required for an organism to receive a touch stimulus, convert it to a molecular signal, and recognize and characterize the signal. This is a neurological process. The perception of touch in animals is mediated by mechanoreceptors in the skin and mucous membranes and is the sense by which contact with objects gives evidence as to certain of their qualities. Different types of touch can be perceived (for example, light, coarse, pressure and tickling) and the stimulus may be external or internal (e.g. the feeling of a full stomach). (Gene Ontology, GO_0050975)

Genes (2):
- RAB3A (RAB3A, member RAS oncogene family)
- TSHZ3 (teashirt zinc finger homeobox 3)

Link: http://amigo.geneontology.org/amigo/term/GO:0050975
